# Gelastic Epilepsy

Organism: Homo sapiens
Source: DisGeNET, all sources
Class: Disease or Syndrome

Score 0.3 or more (1):
- KCNT1 (potassium sodium-activated channel subfamily T member 1)

Score 0.1 to 0.3 (6):
GLI3, MTHFS, PHGDH, PACS1, NGLY1, ST20-MTHFS

UMLS: C0270820
